Organism: Homo sapiens
Source: miEAA, miRPathDB GO Biological process mature

microRNAs (30):
- hsa-miR-125a-5p
- hsa-miR-126-3p
- hsa-miR-132-3p
- hsa-miR-142-3p
- hsa-miR-145-5p
- hsa-miR-146a-5p
- hsa-miR-148a-3p
- hsa-miR-155-5p
- hsa-miR-187-3p
- hsa-miR-199a-5p
- hsa-miR-200a-3p
- hsa-miR-200b-3p
- hsa-miR-200c-3p
- hsa-miR-21-5p
- hsa-miR-214-3p
- hsa-miR-223-3p
- hsa-miR-27a-3p
- hsa-miR-29a-3p
- hsa-miR-29b-3p
- hsa-miR-29c-3p
- hsa-miR-33b-5p
- hsa-miR-34a-5p
- hsa-miR-3675-5p
- hsa-miR-376c-3p
- hsa-miR-4254
- hsa-miR-429
- hsa-miR-450a-5p
- hsa-miR-451a
- hsa-miR-503-3p
- hsa-miR-668-3p

microRNA set: regulation of immune response
